# ZNF574 (zinc finger protein 574)

Organism: Homo sapiens
Source: ChEA3 tissue library, upper GI
Content: genes co-expressed with the factor in samples of this tissue

Co-expressed genes (300):
HMGB1P24, OR8B1P, NOP56P3, RP11-446P9.1, SMIM45, ANKRD31, PARP4P2, FFAR1, RPL12P1, PLIN1, RP11-3K24.1, BBS12, RP11-566K19.8, MS4A15, RP11-844P9.2, HNRNPA3P9, ST8SIA4, RP11-548K23.11, CWC25, RPL12P2, TMA7, PHF1, AC068533.7, NANOGNBP3, TBK1,
HMGCLL1, ADAMTSL1, MN1, KYAT1, PGM5P2, RP11-57C13.5, DDX41, APELA, CYB5R1, HSD17B7, RP11-295K3.1, HSD17B14, LEO1, GJD3, CEP164P1, PHKA2, P2RY12, NHS, FSHR, MPRIPP1, GUCA1B, LGMNP1, ACTN4P1, AP4B1, RAP2CP1,
RP11-173E2.1, CYP2D8P, SPATA31F1, RPS13P2, NUS1P3, OR13D1, RHOQP3, AC104131.1, ANO2, LRRC55, RP11-805F19.4, TMEM109, AP000563.2, SLC6A9, KBTBD2, HMGN2P3, GPS2, HNRNPLP2, NRGN, VIT, FAM120A2P, ZBTB34, HMGB1P28, YIPF1, TMEM201,
BLTP3B, RCC2P4, NLGN4Y, PPP1R12C, TACR1, FOXO3B, UBN2, NOD1, RP11-665C16.9, APH1B, PTGFRN, RP11-101E3.5, RP11-295B17.6, ARX, FBXO31, KIF4B, FOLH1B, SERPINA5, COMMD3-BMI1, FMNL3, RP11-212P7.1, CTA-351J1.1, DNMT1, ADAMTS18, PCDHB12,
MTND4LP5, ZNF322, LPAR6, GBGT1, HAUS6P1, LOXL3, PPP1R16B, CD5, THRA, RP11-161H23.8, ID2, MFSD6L, CLEC11A, AMOT, EEF1A1P38, ABHD8, PTPN4, ATG14, TMEM63C, ZNF449, FARS2, WDR89, ATP5MC3, RP11-218F4.2, C3orf70,
SUPT6H, OTX2, PPIAP11, CTD-2528L19.3, AC008280.1, RP11-644F5.17, RPL7P31, ZBTB39, POGZ, F8A2, ZIC2, AOC4P, RPS11P5, ZNF2, CTD-2206N4.4, CYP26B1, CTD-2515H24.1, PHOSPHO2, RP1-223H12.5, ZNF469, PCDHGA7, INSYN2A, AC090498.1, KCNMB3P1, DACH2,
ZNF700, NBPF3, SALL4, SCAF4, KCNMB2, PARP16, TMEM151B, RP11-113A11.1, MTND4LP30, ANKLE2, CTD-2207O23.12, PTPN21, NRF1, NT5C3AP1, COL9A1, AC073072.1, AADAT, CEP192, SLC35G5, GADL1, FPR3, ZNF705A, RP13-1032I1.10, ACSL4, RP11-468H14.1,
UGT2B10, GGH, ZNF184, CHST10, RP11-429P3.2, NACC2, SSBP4, CMTR1, CACNA2D2, SLFN12, F2R, CTD-2545G14.7, BBS1, SIX5, DPEP2, KCNH5, TOMM70, PPTC7, CH17-64J14.4, YLPM1, TRIM39, PLAG1, CCN2, WASHC2EP, ZNF554,
RBMX2P5, CHSY1, GBA1LP, DNAAF5, AKR1B1, SUCO, SVIL2P, RFTN1, ASB16, CTD-2116N17.1, CYP2E1, CH17-296N19.1, TRIL, HNRNPCP1, CABYR, DDT, HYCC1, KIAA2012, TNXA, PHF2, RP11-894J14.5, MTCO1P12, AC010468.1, FRMD6, TESK1,
ABHD6, RPL29P12, PUS1, IARS2P1, CYTH4, TSPAN11, TGDS, ZFYVE27, SLC61A1, RAD51B, NBPF14, VPS53, RTL5, SYNE3, COQ8B, ZNF345, GID4, PDE1C, DOCK6, APBB1IP, RPL13AP3, RAB29, RPL13AP20, HDAC9, RPS4XP22,
CH17-60O17.11, IGHVII-44-2D, MZT2A, PFN4, MYO7A, MAN2B1, LCMT1, CCDC22, USP2, MID1IP1, RAPH1, LRP12, NCKAP5, AC255361.1, MAP3K15, NUAK1, AC016894.1, RP11-124L9.1, CIP2A, RPL10AP1, ENO1P4, NPR1, PC, SLX4, SPATA20,
RAB39A, AKAP3, UBE4B, PIGT, BLK, CYTH3, LCOR, SOX8, MUS81, PSMA7, CCR1, CERS2, DNAH11, TRAK2, WASF1, MED15, SPRYD4, KBTBD4, MLX, MACO1, YIPF2, KLHDC1, NAF1, MITD1, DFFA
